lipoprotein catabolic process
Macaca mulatta, Gene Ontology annotations

The chemical reactions and pathways resulting in the breakdown of any conjugated, water-soluble protein in which the covalently attached nonprotein group consists of a lipid or lipids.

Identifier: GO:0042159
Synonyms: lipoprotein breakdown; lipoprotein catabolism; lipoprotein degradation
Parent terms: is a protein catabolic process; is a lipoprotein metabolic process
Aspect: biological process
Evidence codes: IBA biological aspect of ancestor; IEA electronic annotation

Genes annotated directly (2):
- APOC2 (apolipoprotein C2): involved in, IBA
- CTSD (cathepsin D): involved in, IEA
